# Absence of Tibia

Organism: Homo sapiens
Source: Enrichr library Rare Diseases AutoRIF ARCHS4 Predictions
Set type: genes associated with a disease
Resource: https://amp.pharm.mssm.edu/geneshot/

Genes (200):
MPRIP, LRP1, IGFBP4, PTPRK, EFEMP2, CITED2, NIBAN2, CKAP4, MEGF8, DAG1, MYLK, ADAMTS2, MYOF, ADAM33, ACTN1, PHLDA3, FBLN2, PTMS, LURAP1L, YAP1, MMP14, HDLBP, MMP2, LMO7, LZTS2,
VEGFC, TNS3, SEMA3F, TOM1L2, KIRREL1, MXRA5, NFE2L1, SH3PXD2A, EVC, COL16A1, LASP1, TRIL, CEP170B, MARVELD1, FZD2, NBL1, FKBP10, COL14A1, LTBP1, GAS6, CTNND1, CSRP1, ZBTB47, MAP7D1, DDR2,
CDC42BPB, GNG12, CYTH3, SASH1, ADGRA2, TMEM184B, CYBRD1, STC2, IRS1, SYDE1, SORBS3, TRIO, PXDC1, TMEM132A, PTPN14, GPC1, CENPB, MRC2, ACTN4, CRIM1, MLLT1, SMAD3, ATN1, COL12A1, APP,
ABL1, MXRA8, CAV1, LOXL1, RRAS, VASN, KIF1C, PCDHGB5, LAMP1, COL6A3, PHLDB1, ZNF358, ALCAM, MYO1C, KIFC3, SLC12A4, ADCY6, CAPN2, COL6A2, LTBP2, SH3PXD2B, CCND1, ZC3H7B, BMP1, ADAM15,
ARHGEF17, CTNNA1, ZBTB4, CAPNS1, PXDN, NOTCH2, PTPN21, PLXNA1, MAP3K6, THSD4, CD81, FRMD6, SEMA3C, SERPINH1, GAS1, FSTL1, COL5A1, DAB2IP, EPAS1, TIMP2, KANK2, SLC39A7, ARHGAP35, NFIX, GIPC1,
GNA11, NDST1, ATP2B4, TRIM8, MYL9, RAI1, PTK7, PTGFRN, ITGB5, PIK3R2, TRAM2, NFATC4, COL6A1, CD248, FBN1, EHD2, CNOT12, BCAR1, COL1A1, NHERF2, COL5A2, MTCL2, TBC1D2, ZCCHC24, RAB11FIP5,
CDH11, PIP5K1C, MAP4, PRRX1, JCAD, CDC42EP1, SCAF1, PLXNB2, KIF13A, TPM4, ITGB1, WNT5B, LAMB2, LMNA, SMTN, OSMR, DKK3, TAOK2, CREB3L1, TEAD1, FZD1, EMILIN1, LAMC1, RAD23B, PARVA,
SH3RF3, LAMB1, CD151, B4GALT2, SNX33, SCARF2, CAVIN1, SHB, NFIC, CLMP, FKBP9, LPAR1, SKI, ADAM9, HEG1, CCN1, CTIF, GPR107, PDGFRB, MRGPRF, RARG, LOXL2, CUEDC1, ARHGEF12, SELENON
